Organism: Homo sapiens
Source: DIANA-TarBase v9

Targets supported by HITS-CLIP (340):
MSI2, HCN1, S100A16, GRM5, DDX10, NCEH1, RNF13, BCAS1, BLTP2, MMADHC, EIF4A1, ACAD9, RB1CC1, SCCPDH, KIDINS220, POLE3, BSN, USP25, ARHGAP35, MAGI2, GPC6, POLR3C, USP24, PPP4R3A, CELSR3,
MED12, RAB3C, KDELR1, PTPRO, CREB5, VWC2L, NAPEPLD, DOLPP1, DPP8, THRB, RBM17, PRPF8, TCN2, RALGAPB, SLC30A5, NCKAP1, IQSEC1, BPGM, PLEKHA5, MARCHF5, SPTBN1, LEF1, TMEM144, B3GAT1, ELOVL5,
ENPP6, SMG1, TBC1D23, KIAA1191, TLN2, DNM1, RMND1, POLR3A, ASCC2, FZD7, TAOK1, KCNH1, EVPL, SHISA4, SEPTIN2, CSNK1A1, MIEF1, DOCK4, LMO4, OSBPL11, ENSG00000288699, FRY, CPEB2, MYO1B, PPP1CB,
CDV3, SENP3-EIF4A1, FN1, TFDP1, PDE7B, SMG5, DSCAM, CHGB, DCN, DNM3, PARP2, SEPTIN10, CPEB1, GYG1, ABCD3, HSPBP1, ENPP5, TOX2, ATM, FAM149B1, VCP, RANBP6, MT-ND5, ATP6V1C1, ATXN2L,
STIM2, HERPUD2, MOB4, ENSG00000288683, NR2C2, CD63, APC, SEC23B, HIPK3, CHRDL1, KIAA1217, PTPN3, BIVM-ERCC5, PFDN4, DLGAP3, SRGAP3, MPI, CNKSR3, TBC1D30, NDUFB9, GRIA1, DST, MAP4, DLGAP1, CD34,
RYR2, NCAM1, UBA7, SEPTIN3, RABEP1, ASNS, ILRUN, MAS1, PTK2, SPEN, DYNC2I1, MYO5A, PHACTR1, SLC44A1, COL6A2, PUS7, LRP4, TLE3, AFF4, PHF24, SRP54, DAAM1, PPP1CC, MYADM, FAM219A,
PSD, SLC38A1, XPR1, FEM1C, HNRNPL, SIDT2, POGK, ZNF207, FMNL2, ENSG00000288520, GHITM, RNF130, CDH18, TENM1, DNAJC13, ELOVL4, SLC25A13, MTCH1, PDLIM1, KIF1A, SCAI, WDR6, TBL1XR1, DRP2, MTA3,
TMF1, HIF1A, PPM1L, TLN1, DIS3L, TMED5, GCLM, PTBP3, KLHL7, ST8SIA3, AK5, ACVR2A, MAPK1, TUBB4B, EZR, RANBP9, MBOAT2, SNX14, UHMK1, SH3GLB1, KDM1A, LRRC8D, ERCC5, ATP8A1, NEGR1,
REPS2, DTX3, HIPK2, CLIC4, TMEM41B, XIAP, SPRED2, UBQLN2, C3, PTPN13, ATAD1, XPOT, NPC1, FYN, PURA, SYNJ1, BCL11A, TMEM101, TBCK, ETS2, ZNF148, MED14, ARHGEF12, FAM221A, PAIP2,
MYCBP2, CPSF1, LRRC34, VPS18, AGAP1, DMXL1, NEXMIF, TPP2, PIK3R1, NCOA4, UBR3, AMER2, FBH1, LRP1B, ZNF384, RGS20, KLHL15, ZNF622, CSMD1, WNK1, ZBTB11, WASHC5, PARM1, RAB5B, PAPOLG,
SCAF11, DCP1B, USP32, PLXDC2, CREBBP, SMG8, HERC1, CACNB4, KCNJ2, PTPA, ATR, PEX3, EVA1C, GPRASP3, PCMTD1, KIAA1549L, ELP1, NBAS, COPA, COQ7, ZNF341, FUT8, NYAP2, DDX1, NRP1,
SNX27, ROBO2, NISCH, HOOK3, GPR146, NEFM, AP2B1, CPNE2, KDM8, FAM168B, PYGO1, NRXN3, ANGEL1, ARFGEF1, PDGFRB, AGO4, QKI, NRXN1, ZHX1, ARMCX5-GPRASP2, TANC2, PLPP1, NCDN, ADGRB1, CRLF3,
RAPGEF2, GART, FAM168A, ENSG00000260836, BRINP1, XPNPEP1, CPSF7, BLTP1, TADA1, FNDC3B, CLPB, PTDSS1, SULT4A1, CNTNAP5, CEP43, GANAB, SLC39A14, GOLGB1, ZFYVE19, FBXO28, PRODH, UGCG, FAT1, ACSL5, SNRNP200,
TMEM109, SDHA, WWP1, GAPVD1, ENSG00000286001, MRTFB, MYO9A, SCAPER, SLC9A7, EDC4, SLC32A1, MBD4, ITPRID2, TMEM63B, UTRN

microRNA: hsa-miR-889-5p
